Gene set: RNF114
Species: Homo sapiens
Database: Enrichr library BioPlex 2017
Set type: proteins that physically interact with the named protein or belong to its complex
Resource: http://bioplex.hms.harvard.edu/

Genes (13):
AUP1, CD93, DTX3, IDI2, LACRT, LTBR, PARP11, PARP12, PLP1, RNF166, TNFAIP3, UBE2D2, USO1
